Lung_Boelens09_111genes
Homo sapiens, GeneSigDB

Table S3a. 111 upregulated genes in current- versus ex-smokers 

Tissue: Lung
Study organism: Human
Platform: Agilent_HumanGenome
Source paper: PMID 19334046, TableS3a1

Genes (97):
VSIG2, UCHL1, SFRP2, DNAJC12, ENTPD3, ANXA3, GAPDHP67, LYPD3, RNF175, AP2B1, OR1L3, TKT, ZDHHC12, ASS1P9, RP11-423H2.1, MUCL1, AKR1C3, FBXL7, CYP3A7, SNCA, TALDO1, FZD10, BDKRB1, ELAPOR1, ICA1,
CEACAM5, CSTA, GPX2, SLC12A2, MSMB, WDR83OS, UGT1A6, NQO1, RAB27A, ATP10B, KRR1, TRIM16L, TPD52, RP11-136I14.3, FAM27E3, AKR1B1P2, ALDH3A1, ALG3, MRPS12, TCN1, RP11-323N10.1, CIAO2B, SNAPC2, SPRR3, AL121758.1,
EFHD2, CABYR, ASRGL1, AKR1C2, CYP3A5, COPZ2, KCNJ15, RP11-382H24.3, HRK, CCK, B3GNT6, GAPDHP73, RAB15, DNAAF4, POLD4, UMOD, AKR1B10, CRACD, SPP1, TFF1, EDEM3, MUC5AC, STAU2, RAB3B, BBLN,
JAKMIP3, GALE, B4GALT2, FTLP3, RDH10, CPE, PIR, FTL, BAALC, MRPS18A, SERPINB8, FAM3D, HSDL2, TOR2A, GALNT7, GALNT5, SMCO4, TMEM117, AC004129.9, RP11-196G18.3, CYP4F11, GSTM3
